Organism: Caenorhabditis elegans
Source: Alliance of Genome Resources disease annotations
Evidence codes: IEA electronic annotation

Associated genes (1):
- hsp-6 (Heat shock protein hsp-6): implicated via orthology, IEA based on HSPA9 (Hsa)

Disease: autosomal dominant sideroblastic anemia 4
A sideroblastic anemia characterized by an autosomal dominant inheritance pattern.
Identifier: DOID:0060335
Synonyms: AUTOSOMAL DOMINANT SIDEROBLASTIC ANEMIA; SIDBA4; sideroblastic anemia 4
Parent terms: is a autosomal dominant disease; is a sideroblastic anemia
